Organism: Homo sapiens
Source: Rat Genome Database disease ontology annotations
Evidence codes: IAGP association of genotype and phenotype

Genes annotated directly (1):
- KCNJ2 (potassium inwardly rectifying channel subfamily J member 2): IAGP from ClinVar; IAGP from OMIM; IAGP from ClinVar PMID:11371347; 6 more

Disease: familial atrial fibrillation 9
A familial atrial fibrillation that has material basis in heterozygous mutation in the KCNJ2 gene on chromosome 17q24.3.
Identifier: DOID:0061377
Synonyms: ATFB9
Parent terms: is a familial atrial fibrillation; is a autosomal dominant disease
